lung cell differentiation
Homo sapiens, miEAA, miRPathDB GO Biological process mature

microRNAs (5):
hsa-miR-203a-3p, hsa-miR-140-5p, hsa-miR-138-5p, hsa-miR-200a-3p, hsa-miR-199a-5p
